Organism: Mus musculus
Source: DoRothEA, low-confidence levels D and E
Confidence scale: A (highest, curated) to E (lowest, predicted from motifs or co-expression)

Confidence E, positive mode of regulation (491):
Cldnd1, Gpaa1, Elob, Atp5f1a, Ago2, Kdm3a, Phf10, Rnf138rt1, Oser1, Trim33, Rps6kb1, Snapc1, Gtpbp1, Asxl1, Mmp15, Polr2l, Ptpn12, Npat, Gapvd1, Ubl4a, Jmjd6, Echs1, Zfp12, Lims1, Cyc1,
Uqcrq, Phf21a, Ell, Sdhc, Twf2, Ppme1, Zfp292, Chordc1, Hps6, Slc4a7, Zfp451, Dgkh, Sh3rf1, Amacr, Polr3k, Sinhcaf, Zswim6, Rbm15, Otulin, Gna13, Tmem203, Slc72a1, Phf20l1, Cnppd1, Ssna1,
Snrpa1, Schip1, Tbc1d15, N4bp2l1, Sde2, Zfp36l1, Ndel1, Ndrg1, Ccnq, Rela, Otud4, Mapk1ip1, Arid5a, Wasl, Pibf1, Pitpnb, Ndufb7, Heca, Sav1, Ndufa1, Kdm4c, Ranbp2, Siah1b, Senp6, Mrps7,
Pde8a, Plekhg1, Fam91a1, Plekha1, U2af1, Txlng, Ifrd1, Zfp791, Vamp4, Ldhal6b, Sec24b, Tmf1, Cyld, Gem, Ptpa, Rel, Tsc22d2, Jmjd1c, Itch, Uhrf2, Hgh1, Peli1, Nfil3, Cnot2, Csnk1e,
Dennd4a, Napb, Atp5mf, Golt1b, Emc10, Eif1b, Atxn7, Ubc, Strn3, Rhoq, Per1, Atp6v0d1, Epc1, Khdc4, Uba6, Rbbp6, Zbtb35, Prpf40a, Csgalnact2, Mpnd, Mtf2, Ube2w, Tcf4, Gpbp1, Ndufv2,
Pdk1, Samd4b, Kdm7a, Wdr45b, Ubr1, Ppil4, Tnfaip3, Insyn2a, Cdk5, Rps6ka4, Rap1b, Rnf122, Rcor1, Mcl1, Mrps17, Megf8, Senp5, Aurkaip1, Hnrnpd, Lrp2bp, Srsf4, Rab1b, Tmem223, Cwc25, Arl8b,
Ankrd12, Ankdd1a, Tufm, Arrdc3, Dbi, Ppp6r3, Adnp2, Ankhd1, Spdya, Actl10, Smc5, Mrps11, Hycc1, Ptbp3, Zmym2, Zkscan14, Rab21, Atp5me, Polr3h, Wac, Atp5mc3, Clk1, Fbxo11, Slc30a7, Kat6a,
Uqcr10, Snx25, Ndufc2, Malt1, Zc3h7a, Chic2, Hivep2, Ubr5, Xrn1, Pgap1, Map4k5, Dennd2c, Armc7, Dcun1d3, Nhlrc1, Pcnp, Hnrnpdl, Wdr33, Cpt2, Med11, Med18, Atp13a3, Akr1a1, Ppp4r3a, Sertad2,
Ndufb10, Serpinb9h, Slc61a1, Smurf2, Zfy1, Kmt2e, Siah1a, Trappc1, Chd1, Egln3, Eno2, Tex264, Txn2, Hnrnpa3, Rbms1, Rlim, Prdx2, Zfp395, Prrc2c, Tcerg1, Bach1, Abcb7, Wdr26, Arl5b, Apeh,
Phb1, Zfp143, Cisd3, H3f3b, Mlec, Lamtor1, Mxd1, Ddx47, Ell2, Ilkap, Nup98, 2410004B18Rik, Ecd, Rnf138, Zfy2, Rnf114, Rybp, P4ha1, Zdbf2, Sac3d1, Wdr75, D1Pas1, Ccdc59, Nr2f6, Map3k7,
Riok3, Foxj3, Npc1, Dolk, Srsf3, Lrrfip1, Fitm2, Ubap1, Uqcrc1, Riox1, Tmem250, Cox5b, Usp36, Fnip1, Cwc22, Serpinb9g, Nmd3, Coa3, Ufsp1, Tbrg1, Rbm27, B3gat2, Sarnp, Ndufs8, Arid2,
Slc35c1, Stx6, Zfp654, Ptp4a1, Ccnl1, Alg1, Mrpl34, Iqschfp, Hmgxb4, Serpinb9b, Abl2, Tdg, Dicer1, Dnajc30, Ccnt1, Taco1, Rif1, Picalm, Etfb, Tada3, Ypel5, Brd4, Maskbp3, Ppp2r2a, Nup58,
Zmym5, Atad2b, Patl1, Gpcpd1, Tent4a, Braf, Naf1, Mrpl58, Rab12, Arid5b, Mark3, Cyb561d1, Ythdc2, Nlrx1, Snapc1l, Tnks2, Taf1d, Rnf19a, Usp42, Spag9, Ipmk, Trub2, Rbpj, Per2, Acads,
Phf3, Rasa2, Ppp1r3b, Snrk, Katnbl1, Gcc2, Atg2b, Bard1, Ndufs3, Fadd, Yipf3, Btaf1, Arhgef39, Piga, Ppig, Ccnh, Slc27a4, Mier1, Pnrc1, Vps25, Wtap, Egln1, Mideas, Hint2, Bclaf1,
Dolpp1, Zup1, Ube2b, Esyt2, Mrps34, Etfbl, Lats2, Nup153, Gabarapl1, Ints6, Phf13, Serpinb9c, Hace1, Vps54, Usp12, Setd5, Get3, Pradc1, Ddx3x, Gon4l, Tor2a, Mapk1ip1l, Slc25a11, Smndc1, Rc3h1,
Ndufb1, Dyrk1a, Arpc1a, Chchd10, Mul1, Bloc1s1, Ankrd13c, Piwil2, Ero1a, Cdk2, Snhg4, Serpinb9d, Rpp25l, Rapgef6, Cox8a, Fem1c, Bnip3l, Keap1, Sbf2, Zfp160, Elf2, Rora, Adm, Btg3, Cfap69,
Oxsr1, Camsap2, Tsr3, Cox6b1, Cbfb, Pcyt2, Hilpda, Tiparp, Ndufb3, Zcchc2, Cdk17, Elovl1, Emsy, Aff4, Ndufb9, Fmr1, Peli2, Dcun1d4, Sdhb, Errfi1, Eif4e2, Chd2, Wsb1, Ythdc1, Lamtor2,
Psmc6, Cnot6l, Cacul1, Xtbd1, Fis1, Zdhhc12, Srrm1, Serpinb9e, Cops7a, Noazfp, Rnmt, Bnip2, Clptm1, Map4k3, Serpinb9f, Aifm1, Naa25, Rab8b, Bhlhe40, Paxbp1, Pskh1, Ppp1ca, Gatad2b, Slc35a4, Ddit4,
Prdx5, Cep170, Mrps18b, Ankrd37, Smchd1, B3galt6, Vcpkmt, Fnbp4, Arih1, Cep95, Serpinb9, Zbtb21, Uimc1, Usp15, Tlk2, C9orf72, Dnajc27, Rictor, Ctdspl2, Kdm5b, Aebp2, Chmp2a, Dhx15, Cox5b-ps, Cnksr3,
Rsrc2, Lonrf1, Fbxw7, Samd8, Pcnx1, Rnf217, Necap1, Pip5k1a, Ncoa1, Nipbl, Ivns1abp, Zbtb43, Zbtb20, Zcchc7, Usp37, Tst

Transcription factor: Rlf (rearranged L-myc fusion sequence)
